Organism: Homo sapiens
Source: Enrichr library Jensen DISEASES Curated 2025
Set type: genes associated with a disease
Resource: http://diseases.jensenlab.org/

Genes (170):
AAMP, ABCB7, ACSL4, ACTB, ACTG1, ADA, ADAMTS13, AK1, ALAS2, ALDOA, AMMECR1, AMN, ANK1, ASXL1, ATP11C, ATRX, BPGM, BRAF, BRCA1, BRCA2, BRIP1, CALR, CCND1, CD59, CDAN1,
CPOX, CSF3R, CUBN, CXCR4, DNMT3A, EGLN1, ELANE, EPAS1, EPB41, EPB42, EPO, EPOR, ERCC4, F10, F11, F13A1, F13B, F2, F5, F7, F9, FANCA, FANCB, FANCC, FANCD2,
FANCE, FANCF, FANCG, FANCI, FANCL, FANCM, FCRL4, FGA, FGB, FGFR3, FGG, FIP1L1, G6PC3, G6PD, GATA1, GCLC, GFI1, GP1BA, GP1BB, GP6, GP9, GPI, GSR, GSS, HAX1,
HBA1, HBA2, HBB, HEATR3, HFE, HK1, HRG, IDH1, IDH2, IRF4, ITGA2B, ITGB3, JAGN1, JAK2, KAT6B, KCNE5, KCNN4, KIF23, KIT, KLF1, KRT1, KRT14, KRT5, LIG4, LPIN2,
MAD2L2, MAF, MPL, MYD88, MYH9, NBEAL2, ORAI1, PALB2, PDGFRA, PGK1, PIEZO1, PKLR, PLG, PROC, PROS1, PWWP3A, RACGAP1, RAD51, RAD51C, RFWD3, RHAG, RPL11, RPL15, RPL18, RPL26,
RPL27, RPL31, RPL35, RPL35A, RPL36, RPL5, RPS10, RPS15, RPS15A, RPS17, RPS19, RPS24, RPS26, RPS27, RPS27A, RPS28, RPS29, RPS7, RUNX1, SAA1, SAA2, SEC23B, SERPINC1, SLC19A1, SLC2A1,
SLC4A1, SLX4, SPTA1, SPTB, SRSF2, STIM1, TCIRG1, TET2, THBD, THPO, TPI1, TRNT1, TSR2, UBE2T, VHL, VPS45, VPS4A, VWF, WAS, XRCC2

Gene list: HEMATOPOIETIC SYSTEM DISEASE
